Organism: Homo sapiens
Source: Enrichr library Orphanet Augmented 2021
Set type: genes associated with a disease
Resource: http://www.orphadata.org/

Genes (102):
- KRT13 (keratin 13)
- GRHL1 (grainyhead like transcription factor 1)
- KRT16 (keratin 16)
- TP53AIP1 (tumor protein p53 regulated apoptosis inducing protein 1)
- PNLIPRP3 (pancreatic lipase related protein 3)
- KRT6B (keratin 6B)
- TP63 (tumor protein p63)
- SPINK5 (serine peptidase inhibitor Kazal type 5)
- KRT14 (keratin 14)
- TNS4 (tensin 4)
- FOXN1 (forkhead box N1)
- LGALS7B (galectin 7B)
- SPRR2A (small proline rich protein 2A)
- KRT16P4 (keratin 16 pseudogene 4)
- GJB4 (gap junction protein beta 4)
- SPRR2E (small proline rich protein 2E)
- CALML3 (calmodulin like 3)
- DUOXA1 (dual oxidase maturation factor 1)
- SPRR1A (small proline rich protein 1A)
- RAB25 (RAB25, member RAS oncogene family)
- SPRR3 (small proline rich protein 3)
- IL20RB (interleukin 20 receptor subunit beta)
- C1orf116 (chromosome 1 open reading frame 116)
- SERPINB13 (serpin family B member 13)
- ANXA8 (annexin A8)
- SLITRK6 (SLIT and NTRK like family member 6)
- TFAP2A (transcription factor AP-2 alpha)
- SDR16C5 (short chain dehydrogenase/reductase family 16C member 5)
- TRIM29 (tripartite motif containing 29)
- FXYD3 (FXYD domain containing ion transport regulator 3)
- KRT6C (keratin 6C)
- GJB5 (gap junction protein beta 5)
- ADH7 (alcohol dehydrogenase 7 (class IV), mu or sigma polypeptide)
- GSDMC (gasdermin C)
- S100A14 (S100 calcium binding protein A14)
- KRT16P3 (keratin 16 pseudogene 3)
- PGLYRP4 (peptidoglycan recognition protein 4)
- DSC3 (desmocollin 3)
- ALDH3A1 (aldehyde dehydrogenase 3 family member A1)
- SFN (stratifin)
- LGALS7 (galectin 7)
- PKP1 (plakophilin 1)
- SPRR2D (small proline rich protein 2D)
- KLF5 (KLF transcription factor 5)
- SCEL (sciellin)
- RNASE7 (ribonuclease A family member 7)
- IVL (involucrin)
- S100A2 (S100 calcium binding protein A2)
- SERPINB5 (serpin family B member 5)
- IRF6 (interferon regulatory factor 6)
- NTF4 (neurotrophin 4)
- HS3ST6 (heparan sulfate-glucosamine 3-sulfotransferase 6)
- PGLYRP3 (peptidoglycan recognition protein 3)
- KLK8 (kallikrein related peptidase 8)
- KRT78 (keratin 78)
- GPR87 (G protein-coupled receptor 87)
- FAT2 (FAT atypical cadherin 2)
- KRT16P6 (keratin 16 pseudogene 6)
- LYPD6B (LY6/PLAUR domain containing 6B)
- KLK5 (kallikrein related peptidase 5)
- CDH3 (cadherin 3)
- ATP12A (ATPase H+/K+ transporting non-gastric alpha2 subunit)
- SERPINB3 (serpin family B member 3)
- NECTIN4 (nectin cell adhesion molecule 4)
- SACK1B (scaffolding CK1 anchoring protein B)
- BNC1 (basonuclin zinc finger protein 1)
- MST1R (macrophage stimulating 1 receptor)
- CLCA2 (chloride channel accessory 2)
- PKP3 (plakophilin 3)
- ADGRF4 (adhesion G protein-coupled receptor F4)
- LAMC2 (laminin subunit gamma 2)
- LAMA3 (laminin subunit alpha 3)
- SPRR1B (small proline rich protein 1B)
- SYT8 (synaptotagmin 8)
- DSG3 (desmoglein 3)
- KRT5 (keratin 5)
- ZNF750 (zinc finger protein 750)
- GJB3 (gap junction protein beta 3)
- LY6D (lymphocyte antigen 6 family member D)
- SERPINB4 (serpin family B member 4)
- ISL1 (ISL LIM homeobox 1)
- ITGB6 (integrin subunit beta 6)
- KRT16P5 (keratin 16 pseudogene 5)
- KRT4 (keratin 4)
- KRT17 (keratin 17)
- VGLL1 (vestigial like family member 1)
- PTHLH (parathyroid hormone like hormone)
- KRT15 (keratin 15)
- RHOV (ras homolog family member V)
- COL17A1 (collagen type XVII alpha 1 chain)
- GRHL3 (grainyhead like transcription factor 3)
- ATP5MC1P6 (ATP synthase membrane subunit c locus 1 pseudogene 6)
- KRT9 (keratin 9)
- ABCA12 (ATP binding cassette subfamily A member 12)
- ESRP1 (epithelial splicing regulatory protein 1)
- RAET1L (retinoic acid early transcript 1L)
- ANXA8L1 (annexin A8 like 1)
- WFDC5 (WAP four-disulfide core domain 5)
- FGFBP1 (fibroblast growth factor binding protein 1)
- KRT6A (keratin 6A)
- IL20RA (interleukin 20 receptor subunit alpha)
- IGFL1 (IGF like family member 1)

Gene list: Bladder exstrophy ORPHA:93930
